Organism: Homo sapiens
Source: Enrichr library Rare Diseases AutoRIF ARCHS4 Predictions
Set type: genes associated with a disease
Resource: https://amp.pharm.mssm.edu/geneshot/

Genes (200):
ARRB2 KLF13 TMEM63B GAA FBRS THEMIS2 FKBP8 TNFRSF1B IL17RA NCF1 STAT5A LILRB3 DENND4B NCF4 CFP PACSIN2 UNC93B1 GRK2 HLA-E SLC12A9 WAS SPI1 PILRA DOK3 LRCH4
WBP2 RXRA ITM2B MED25 LRP10 CXCR1 GRINA TYMP TPP1 TGFB1 CYBA BCL2L1 SECTM1 STXBP2 GRK6 C5AR1 RAB5C RPS6KA1 ABCD1 TNFRSF10C LILRB2 GNB2 LITAF WDR81 ARAP1
ITGAM TNFRSF14 ZDHHC18 NCF1B WDTC1 ISY1-RAB43 POR MPP1 NFAM1 VNN2 ARHGAP27 MAN2A2 C1RL CTDSP1 ABCA7 SIGLEC5 CYTH4 ADAM8 ADGRE5 VASP CHST15 PARP10 TMEM127 P2RY13 TGOLN2
DMTN SIRPB2 SUN2 OGFR CSF2RB SDF4 STAT6 LYN MINK1 UNC13D RHOG BCL3 IGF2R FGR ATG16L2 SBNO2 TLN1 APOBR MYO9B RARA ARSA EHBP1L1 CPPED1 STAT5B HCK
PNPLA6 STOM RIN3 FPR2 CEACAM3 TRAPPC14 SIRPA FOXO4 KHNYN RASGRP4 LILRA6 MBOAT7 ELF4 STK40 PBX2 ABTB1 GYPC PRKCD IL6R DYSF PLCB2 PICALM SLC38A10 ARHGEF2 FURIN
GLT1D1 ANXA11 IQSEC1 LRRC25 NCF2 FPR1 EFHD2 PPP1R18 MYO1F SIGLEC9 MAP3K11 RILP XPO6 MAP3K3 PPP6R1 AC018755.18 RUSF1 NADK GMIP FMNL1 GPSM3 CERS2 AP5B1 TLR2 SIRPB1
MAP2K3 CLCN7 YPEL3 HBA1 RNF149 USF2 TYK2 ANAPC2 PADI4 MAN2B1 TMBIM1 ACSL1 BCL6 IKBKG DNM2 ZNF865 TRIM25 GAK TREML2 LGALS9 PLBD1 ALOX5 SHKBP1 LRG1 ITGAX
AQP9 ADGRG3 NBEAL2 NUCB1 MGAT1 PLEKHO2 GNAI2 TOM1 SLC66A2 PIM1 HK3 MSRB1 TLR8 DPP7 TCIRG1 TSC22D4 CYP4F3 ZYX VSIR R3HDM4 GRN ACAA1 BLVRB TNFRSF1A SMAP2

Gene list: Pyruvate kinase deficiency
